symporter activity (GO:0015293)
Caenorhabditis elegans, WormEnrichr library GO Molecular Function GeneRIF

Set type: genes linked to the term through PubMed papers that mention both

Genes (13):
- egl-19 (Voltage-dependent L-type calcium channel subunit alpha)
- calu-1 (EF-hand domain-containing protein;Reticulocalbin-3)
- svh-2 (Tyrosine-protein kinase receptor svh-2)
- unc-2 (Voltage-dependent calcium channel type A subunit alpha-1)
- clh-1 (CBS domain-containing protein)
- apx-1 (Anterior pharynx in excess protein 1;Delta-like protein;EGF-like domain-containing protein)
- mcu-1 (Calcium uniporter protein, mitochondrial)
- slo-1 (BK channel;Calcium-activated potassium channel slo-1)
- aipr-1 (AIP/AIPL N-terminal FKBP-type PPIase domain-containing protein)
- sar-1 (Small COPII coat GTPase SAR1)
- cebp-1 (CCAAT/enhancer-binding protein homolog 1)
- slo-2 (RCK N-terminal domain-containing protein)
- ets-4 (Transcription factor ets-4)
